gga-miR-363-3p
Gallus gallus, miRDB v6.0

Method: targets predicted by MirTarget, scored from 50 to 100; a score above 80 is most likely real

Predicted targets, score 80 to 90 (156):
ACOX1, AFF3, AHCTF1, ALKAL2, ALPK3, AP1AR, AP1M1, ARID1B, ARPC2, ARRDC3, ASB13, ATL2, ATOH8, ATP12A, B4GALT6, BAZ2B, C11ORF24, C5orf24, CALN1, CAPN6, CCNC, CCNJL, CDC42EP3, CDCA2, CDCA7L,
CEP128, CHIC1, CHKA, CHST1, CLTC, CNEP1R1, CNTD1, COL4A5, CPEB2, CPEB4, CSMD3, CXXC5, DAAM1, DCP1A, DCX, DDX3X, DKK3, DNAAF9, DNAJB9, DUSP1, DUSP5, EPS8, ESYT2, EVI5, EZH2,
FARP1, FEM1C, FRY, FXR1, GNAQ, GNB5, GOLGA3, GOLGA5, GPAT3, GREM2, GSN, HBS1L, HDAC11, HEATR5B, HERPUD2, HOXC12, HS6ST3, IBTK, IQSEC1, ITGA6, JMY, JOSD1, KIF5B, KLHL29, LATS2,
LIN54, LMBRD2, LOC107049580, LOC121106448, LOC121106449, LOC419171, LRP12, LRRC66, LYST, MFSD4A, MIER3, MSANTD1, MTMR9, MYH9, NCSTN, NKX2-3, NOX4, NR4A3, NSMF, NUP50, ODR4, P4HA2, PARG, PDE10A, PDZD2,
PHTF2, PIGA, PIK3CD, PIK3R3, PITPNA, PLCXD2, PLG, PPM1E, PRKAR2B, PTAR1, PTPRB, PTPRO, RAB11FIP1, RAD21, RANBP3L, RBM27, RCAN1, RGL1, RIC1, ROR1, SACK1F, SCAF11, SEC16A, SEMA3A, SERPINF1,
SERTAD2, SIK1, SKI, SLC12A8, SLC25A29, SLC26A4, SLC30A7, SLC6A1, SMIM5, SSBP2, STAU1, SVIL, SYPL1, TAFA1, TBL1XR1, TET2, TGIF1, TLL2, TRABD2B, TRAF3, TRAM2, TRIM36, TRIO, TRPC4AP, UGP2,
VPS54, WDFY3, XKR4, ZNF512B, ZNF521, ZWILCH

Predicted targets, score 90 to 100 (136):
KCTD7, PCMTD1, GPR180, RNF141, TMF1, APPL1, ZFC3H1, MINAR1, QKI, REV3L, B3GALT2, FHIP2A, YIPF4, IQGAP2, ADAMTSL3, PAX9, GPR63, UBE2W, ATP6V1B2, BLTP1, SCFD1, PCOLCE2, HTR1D, MAN2A1, USP28,
HMBS, CUX1, ATP2B4, FBXW7, BSDC1, PPP1R12A, SRPRA, MAP2K4, SYNJ1, ARMC1, RORA, DAGLB, TBC1D12, FAM135A, PPP1R13B, PDZD8, POLK, SHISA5, ISCA1, FNIP2, WWP2, CPEB3, FAM155A, ESRP2, SLC24A3,
SH3PXD2A, KRIT1, ITGA8, ATP2A2, DUSP10, SSFA2, ASMTL, EXOC5, DOCK9, PCDH7, PRSS12, SCUBE3, KAT2B, FCHO2, FOXN2, ST6GAL2, KLF4, AGO3, NEFH, ZFYVE21, PDZK1P1, SDC2, LOC423499, RBPMS2, ABCC4,
KMT5B, OSBPL5, ANKRD44, ITPR1, PER2, FBXL17, MYO1B, GRAMD3, AURKB, ARRDC4, PLEKHB2, GOLGA4, LIMCH1, MMD, DNAJC11, DMXL1, PCGF3, MPP1, GTF3C3, EFR3A, NBEAL1, NPC1, ITM2B, MGLL, CDKL5,
RAB23, SCN8A, CBLN3, LRCH1, HIPK3, HIVEP1, COL24A1, NMUR1, GIT2, BCL11A, DVL1, PITPNM3, KLHL14, ACTC1, PITPNM2, RAB3C, PAPD7, TOB1, FAM20C, SGMS2, ERGIC2, NEFL, SMURF1, PHF3, GRHL1,
SAV1, RAB14, ADAM10, ATG14, SESN3, BTG2, G3BP2, ELK4, SCNN1G, DCLK1, ADAM23

Transcript models since retired from RefSeq, score 80 or more (150):
- XM_015298864
- XM_015288961
- XM_015297586
- XM_004940143
- XM_015278045
- XM_003641410
- XM_015284851
- XM_015274715
- XM_015274682
- XM_015277279
- XM_004943828
- XM_015282285
- XM_015277216
- XM_015279761
- XM_015291732
- XM_015277833
- XM_015277214
- XM_015293465
- XM_015292001
- XM_417655
- XM_015300047
- XM_015289428
- XM_015293255
- XM_015285054
- XM_015295638
- XM_015280827
- XM_015284848
- XM_015292593
- XM_015300259
- XM_015294779
- XM_015275979
- XM_015282595
- XM_015291494
- XM_015280826
- XM_015280483
- XM_015293257
- XM_015289969
- XM_015292542
- XM_015282785
- XM_015277222
- XM_015278888
- XM_015284850
- XM_015294024
- XM_015293945
- XM_003641409
- XM_015285389
- XM_015281657
- XM_004940455
- XM_417347
- XM_015298822
- XM_015280830
- XM_015276802
- XM_015280834
- XM_015283899
- XM_015276804
- XM_015280833
- XM_015289642
- XM_015292596
- XM_015275707
- XM_015288398
- XM_015278701
- XM_015280485
- XM_015276808
- XM_015295632
- XM_015281417
- XM_015298628
- XM_015285055
- XM_015292594
- XM_015282943
- XM_015286672
- XM_015285483
- XM_015282946
- XM_015299507
- XM_015281416
- XM_004945923
- XM_015284829
- XM_015292214
- XM_015292591
- XM_015289479
- XM_015276805
- XM_015275673
- XM_015282284
- XM_015291493
- XM_015281413
- XM_015284847
- XM_015282279
- XM_015277828
- XM_004949690
- XM_015285083
- XM_015298862
- XM_015284849
- XM_015299023
- XM_015289608
- XM_015282980
- XM_015281412
- XM_004942573
- XM_015284853
- XM_015288839
- XM_004936599
- XM_015295615
- XM_015289427
- XM_421376
- XM_015285640
- XM_015283123
- XM_015289478
- XM_015295639
- XM_015280831
- XM_415449
- XM_015295634
- XM_015281658
- XM_015293043
- XM_015294376
- XM_015286823
- XM_015295993
- XM_015293256
- XM_015278887
- XM_015296996
- XM_015278889
- XM_015277319
- XM_015285053
- XM_015281656
- XM_004938325
- XM_015296771
- XM_015276807
- XM_004942952
- XM_015280140
- XM_015284454
- XM_015280829
- XM_004942673
- XM_015293258
- XM_015278533
- XM_015276562
- XM_015300258
- XM_015296439
- XM_004942264
- XM_015299096
- XM_015299628
- XM_015290375
- XM_004945922
- XM_015287500
- XM_015286180
- XM_421964
- XM_004941933
- XM_015282979
- XM_015276224
- XM_015284802
- XM_015277389
- XM_004941932
- XM_015277832
- XM_015280825
